Organism: Mus musculus
Source: Enrichr library ChEA 2022
Set type: target genes near binding peaks of a transcription factor in ChIP experiments
Resource: https://maayanlab.cloud/chea3/

Genes (2603):
A3galt2, A4galt, Aaas, Aard, Aars2, Aarsd1, Abcb4, Abcb8, Abcc10, Abcd1, Abcd3, Abcd4, Abhd10, Abhd2, Abi3, Abl1, Abl2, Ablim1, Acaca, Acbd5, Accs, Acer2, Acp2, Acsf2, Acsf3,
Acsl1, Actn1, Actn4, Actr1b, Actr5, Actr6, Adam12, Adam23, Adamts10, Adamts14, Adamtsl1, Adap1, Adar, Adat3, Adck2, Adcy3, Adh5, Adipoq, Adk, Adnp, Adprh, Adrb1, Adrb3, Adsl, Afg2a,
Aftph, Aggf1, Agk, Agpat2, Agps, Ahcy, Ahdc1, Aifm1, Aimp1, Aimp2, Aip, Ajap1, Akap12, Akap7, Akirin2, Akr1d1, Aldh1b1, Aldh1l1, Aldoa, Alg10, Alg14, Alkbh1, Alkbh3, Alpl, Amacr,
Amotl2, Ampd3, Anapc1, Anapc13, Anapc16, Anapc7, Angel1, Angel2, Ankrd33, Ankrd34a, Ankrd35, Ankrd40, Ankrd48, Ankrd55, Ap1m1, Ap3b1, Ap3b2, Ap3m1, Ap3m2, Ap3s2, Ap4e1, Apbb2, Hap1, Api5, Aplf,
Apod, Apoe, Apol6, Appl2, Aqr, Arap3, Arb2a, Arf3, Arf6, Arfrp1, Arhgap11a, Arhgap17, Arhgap18, Arhgap23, Arhgap27, Arhgap32, Arhgap5, Arhgef12, Arhgef2, Arhgef3, Arhgef7, Arid1b, Arid4a, Arid5b, Ark2c,
Arl1, Arl13b, Arl15, Arl2bp, Arl4c, Arl4d, Arl6, Arl5b, Arl5c, Arl6ip5, Armc1, Armc10, Armc3, Armc8, Armcx1, Arpc2, Arpc3, Arsg, Arsk, Asah2, Asap2, Asap3, Asb4, Ascc2, Ascc3, Asl,
Asns, Asnsd1, Atad1, Atad5, Atf2, Atf4, Atf6, Atf7, Atf7ip, Atf7ip2, Atg12, Atg16l1, Atg4d, Atg5, Atg7, Atl1, Atl2, Atmin, Atoh1, Atp10a, Atp10d, Atp11b, Atp1a1, Atp1b1, Atp1b3,
Atp2a2, Atp2b4, Atp6v0a1, Atp6v1f, Atp9a, Atp9b, Atrip, Rad54l, Atxn7l1, Aurkaip1, Aurkb, B3gnt6, Bach2, Bag4, Baiap2, Bambi, Bard1, Batf, Bbc3, Bbs12, Bcam, Bcar1, Bcas1, Bcas2, Bche,
Bckdk, Bcl2l1, Bcl2l11, Bcor, Bend3, Bet1, Bicd2, Bin3, Bivm, Blcap, Blnk, Bmf, Bmp4, Bmpr2, Bms1, Bnc2, Bnip1, Bnip2, Bpgm, Brca2, Brf2, Brpf1, Brsk1, Brwd1, Btbd19,
Btbd9, Btd, Btf3, Btf3l4, Btg1, Btg3, Btn1a1, Bub1, Bud13, Bud31, Bysl, C1ql2, Cabin1, Cabp4, Cachd1, Cacna1a, Cadm1, Calca, Calhm1, Calm1, Calm2, Calu, Camk1d, Camta2, Capg,
Capns1, Capza1, Capzb, Carhsp1, Carm1, Cars2, Casd1, Cask, Casq2, Cast, Casz1, Catsper3, Cbll1, Cbx2, Cbx4, Cbx5, Cc2d1b, Ccdc124, Ccdc136, Ccdc146, Ccdc150, Ccdc158, Ccdc25, Ccdc28a, Ccdc33,
Ccdc57, Ccdc6, Ccdc66, Ccdc77, Ccdc85a, Ccdc85c, Ccdc86, Ccdc88c, Ccdc89, Ccm2, Ccna1, Ccnd1, Ccne1, Ccng2, Ccni, Ccnl1, Ccnt1, Ccpg1, Ccs, Cct4, Cct5, Cd14, Cd180, Cd2bp2, Cd300a,
Cd38, Cd47, Cd55, Cd68, Cd86, Cd96, Cdc14b, Cdc23, Cdc37, Cdc42bpb, Cdc42ep3, Cdc42ep4, Cdc5l, Cdc7, Cdca5, Cdca7, Cdh13, Cdh6, Cdipt, Cdk11b, Cdk12, Cdk13, Cdk2, Cdk20, Cdk3,
Cdk5rap3, Cdk6, Cdk7, Cdkl4, Cdkn2aip, Cdkn3, Cdo1, Cdr2, Cds1, Cdt1, Cdyl, Cdyl2, Cebpd, Cecr2, Celsr3, Cend1, Cenpa, Cenpe, Cenph, Cenpi, Cenpv, Cep120, Cep135, Cfap263, Cfl1,
Cflar, Cftr, Cggbp1, Chchd1, Chchd2, Chd1, Chd1l, Chd7, Chd9, Chek2, Chmp2b, Chmp4b, Chmp4c, Chmp6, Chmp7, Chodl, Chordc1, Chpt1, Chrna9, Chst3, Cidea, Cirsr, Cited1, Ciz1, Cldn11,
Cldn14, Cldn3, Clec16a, Clic4, Clip1, Clk4, Clns1a, Clock, Clspn, Clta, Cltb, Clybl, Cmklr1, Cmpk1, Cmtm5, Cmtm6, Cndp2, Cnksr3, Ccr4, Cnpy1, Cog2, Cog5, Cog6, Col14a1, Col18a1,
Commd1, Commd10, Commd2, Commd6, Cope, Cops4, Cops8, Coq2, Coq3, Coq5, Coro7, Cox10, Cox18, Cox6a1, Cox6c, Cox7a2, Cox7a2l, Cox7b, Coxfa4, Cpeb3, Cpne5, Cpne9, Cpped1, Cpsf1, Cpsf2,
Cr1l, Cradd, Crb2, Crcp, Creb3l1, Creb3l2, Crebl2, Creg2, Crh, Cripto, Crlf3, Crls1, Crnkl1, Crnn, Crygn, Cryl1, Cryz, Cse1l, Csnk1g1, Cspg5, Cspp1, Csrnp1, Csrnp3, Csrp1, Csrp2,
Cstf2t, Ctcf, Ctdspl, Ctf1, Ctla4, Ctnnb1, Ctnnbl1, Ctnnd1, Ctr9, Cttnbp2nl, Cuedc1, Cwc22, Cwc27, Cx3cl1, Cxadr, Cxcl17, Cxxc5, Cyb561d2, Cyb5b, Cyb5d2, Cyfip1, Cyp2s1, Cyp46a1, Cyp7b1, Dab2ip,
Dact1, Dag1, Daglb, Dapk1, Dapl1, Dbnl, Dcaf12, Dclk2, Dcp1a, Dcp1b, Dcps, Dct, Dctd, Dctn6, Dcun1d3, Ddb1, Ddc, Ddhd2, Ddx1, Ddx10, Ddx18, Ddx20, Ddx24, Ddx28, Ddx31,
Ddx3x, Ddx52, Ddx55, Decr2, Dedd, Def8, Dennd2c, Dennd3, Dennd4b, Depdc1b, Depdc7, Derl1, Derl3, Dgka, Dguok, Dhcr7, Dhh, Dhrs7, Dhrs7b, Dhx15, Dhx16, Dhx30, Dhx33, Dhx40, Dhx9,
Dicer1, Dido1, Dimt1, Dlat, Dlc1, Dlg1, Dap3, Dlgap3, Dlgap4, Dll3, Dlst, Dmap1, Dmrt1, Dmtn, Dnajb9, Dnajc19, Dnajc24, Dnajc3, Dnajc6, Dnajc7, Dnase1l3, Dnm2, Dnmbp, Dnttip2, Dock5, Dock9,
Dok5, Dpagt1, Dpep2, Dph1, Dph3, Dpm2, Dpp4, Dppa2, Dpy19l1, Dpy30, Dpysl3, Drc8, Drd3, Drg2, Dscaml1, Dsn1, Dsp, Dst, Dstn, Dtwd1, Duoxa1, Dus3l, Dusp11, Dusp14, Dusp19,
Dusp4, Dusp6, Dvl3, Dync1i2, Dynll2, Dynlrb1, Dyrk1a, Dysf, Dzip1l, E2f7, E2f8, Eaf1, Ebf1, Ebna1bp2, Echdc1, Echs1, Ect2, Edc4, Edn1, Ednra, Ednrb, Eea1, Eed, Eef1a1, Eef1b2,
Efcab7, Efemp2, Efnb2, Egln3, Egr1, Ehd3, Ehd4, Ehhadh, Eif1ad, Eif1ax, Eif2ak1, Eif2b2, Eif2b3, Eif3a, Eif3b, Eif3d, Eif3g, Eif3h, Eif4b, Eif4e, Eif4e2, Eif4e3, Eif5a, Eif5b, Eif6,
Elavl2, Elavl4, Elf2, Elmo1, Elmod2, Elof1, Emb, En1, En2, Enah, Enc1, Eno1, Enoph1, Enox1, Enox2, Enpp3, Epas1, Epb41l2, Epb41l4a, Epcam, Epha2, Epha3, Epha4, Ephb2, Ephb3,
Ephx2, Epm2aip1, Erbb3, Ercc3, Ercc6, Ercc6l, Ergic1, Erh, Erlin1, Erp27, Errfi1, Esr2, Esyt2, Etf1, Etfa, Etnk1, Ets2, Etv3, Etv4, Etv5, Etv6, Exo1, Exoc6b, Exog, Exosc2,
Exosc3, Exosc4, Eya1, Eya3, Ezh1, F11, F2rl1, F2rl2, F3, Fads1, Fads6, Faf1, Fah, Faim, Fam110b, Fam114a2, Fam120b, Fam162a, Fam174b, Fam193a, Fam199x, Fam32a, Fam50b, Fam76a, Fam81a,
Fanca, Fancg, Fancl, Farp2, Farsb, Fasn, Fastkd2, Fbxl19, Fbxo15, Fbxo22, Fbxo24, Fbxo25, Fbxo3, Fbxo30, Fbxo36, Fbxo38, Fbxo46, Fbxo47, Fbxo6, Fbxo8, Fbxw2, Fbxw9, Fcf1, Fcho2, Fdx1,
Fdxacb1, Fdxr, Fermt2, Fetub, Fgfbp1, Fgfbp3, Fgfr1, Fggy, Fgl2, Fgr, Fhod3, Fig4, Fignl1, Fkbp14, Fkbp1a, Fkbp3, Fktn, Flcn, Flna, Flnc, Flt1, Fmnl2, Fnbp1, Fndc3b, Fntb,
Foxd3, Foxf2, Foxh1, Foxn2, Foxn3, Foxn4, Foxp4, Foxred1, Frmd4b, Frs3, Fry, Fryl, Fstl4, Fto, Ftsj1, Fubp3, Fuca2, Fut9, Fzd10, Fzd2, Fzd7, Fzd8, G2e3, G3bp2, Gabpb1,
Gabpb2, Gad1, Gadd45a, Gadd45b, Gadd45g, Galk2, Galnt10, Galnt2, Galnt7, Gan, Gap43, Gart, Gas6, Gatc, Gbx1, Gbx2, Gcdh, Gclc, Gclm, Gcm2, Gcnt1, Gcnt2, Gcsh, Gdap1, Gde1,
Gdi2, Gemin4, Gemin6, Gfm1, Gfm2, Gfod1, Gfpt2, Gfra1, Ggta1, Gins1, Gins3, Git1, Gja1, Gja4, Gjb1, Gjb3, Gjb4, Gjc1, Glb1l, Gle1, Glis3, Glp1r, Glrx, Glrx2, Glt8d1,
Glyctk, Gmfb, Gmppb, Gnai2, Gnas, Gnb2, Gng2, Gnl3, Gnpda1, Golga3, Golga4, Golga7b, Golgb1, Golm1, Golph3l, Gorab, Gosr1, Gosr2, Got1, Gpatch1, Gpc4, Gphn, Gpihbp1, Gpn1, Gpn2,
Gpr180, Gpr19, Gpr35, Gpr37l1, Gprc5a, Gprc5c, Gpt2, Gpx5, Gpx8, Gramd1b, Grb7, Grhl2, Grhl3, Grik4, Grin2a, Gripap1, Grpel2, Grsf1, Grwd1, Gsk3b, Gss, Gsta4, Gstt2, Gstz1, Gsx1,
Gsx2, Gtf2a1l, Gtf2e2, Gtf2f1, Gtf2f2, Gtf3a, Gtf3c2, Gtpbp4, Gtpbp8, Guk1, Gzf1, Habp4, Hadh, Hadha, Hand1, Harbi1, Hax1, Hcfc1r1, Hck, Ppox, Hddc2, Hdgf, Heatr1, Heatr5a, Heatr6,
Hebp2, Hectd1, Heg1, Helb, Hells, Hemk2, Herc1, Hesx1, Hexb, Hexim1, Hgsnat, Hhex, Hibadh, Hif3a, Higd2a, Hinfp, Hint3, Hipk1, Hipk3, Hk1, Hltf, Hmcn1, Hmg20a, Hmga2, Hmgxb3,
Hnrnpa0, Hnrnpab, Homer1, Hopx, Hoxa1, Hoxb1, Hoxb13, Hpn, Hps3, Hrc, Hs3st3b1, Hs6st1, Hsd17b10, Hsd17b11, Hsd17b12, Hsd17b4, Hsd3b7, Hsdl2, Hsp90ab1, Hspa13, Hspa1b, Hspa4, Hspa4l, Hspa8, Hspb1,
Hspb8, Htatip2, Htatsf1, Hunk, Hus1, Hyal2, Iah1, Dap, Id4, Idh2, Idh3b, Idi1, Ido1, Idua, Ier2, Ier3ip1, Ier5l, Iffo1, Ifit2, Ifitm1, Ifitm2, Ifitm3, Ifna13, Ifnar2, Ifngr1,
Ift122, Ift56, Ift70b, Igbp1, Igf2bp1, Igfbp2, Ighmbp2, Igsf3, Igsf9b, Ikbkg, Ikzf5, Il12a, Il15, Il17rd, Il1b, Il22ra1, Il6st, Ildr1, Immp1l, Immt, Impa1, Ing3, Inha, Inhbb, Inmt,
Ino80, Ino80d, Inpp5a, Inpp5k, Insm1, Insm2, Ints1, Ints4, Ints8, Intu, Invs, Ipo11, Ipo5, Ipo7, Ipp, Ippk, Iqck, Iqgap1, Iqgap2, Irak1, Ireb2, Irf2bp2, Isl1, Ism1, Isy1,
Itch, Itgb1, Itgb3, Itgb5, Itm2b, Itpk1, Itpkc, Itpr2, Itpripl1, Jag1, Jam2, Jam3, Jarid2, Jdp2, Jmjd7, Jph4, Kank1, Kank2, Kank4, Kat2a, Katna1, Katnal1, Kcnh2, Kcnj2, Kcnj6,
Kcnj8, Kcnn2, Kcnq3, Kctd12, Kctd3, Kctd4, Kdm3a, Kdm5a, Kdm5b, Kdm6a, Kif11, Kif13a, Kif13b, Kif18b, Kif20b, Kif21b, Kif22, Kif2c, Kif9, Kifc3, Kit, Sco1, Klc2, Klf12, Klf13, Klf2,
Klf3, Klf5, Klf6, Klf9, Klhdc10, Klhdc8a, Klhdc9, Klhl11, Klhl12, Klhl20, Klhl25, Klhl8, Kpna2, Kpnb1, Kras, Krcc1, Krtcap2, Ksr1, Kti12, Lama5, Lamc1, Lamc2, Lancl1, Laptm4a, Larp1,
Larp1b, Larp4, Lars2, Las1l, Lasp1, Lats2, Lax1, Layn, Lbr, Lbx1, Lck, Lcp2, Ldb1, Ldhb, Ldlrad3, Lef1, Lekr1, Leprot, Leprotl1, Letm2, Lgals12, Lgals8, Lgals9, Lgr4, Lhpp,
Lif, Lifr, Lig3, Limch1, Lims1, Lin28b, Tgs1, Lipc, Liph, Llgl1, Lman2, Lmbr1l, Lmbrd1, Lmcd1, Lmna, Lmnb1, Lmo2, Lmo7, Lmtk2, Lnx2, Lpar1, Lpar5, Lpar6, Lpo, Lrba, Lrch1,
Lrig1, Lrp10, Lrp12, Lrp5, Lrpprc, Lrrc1, Lrrc2, Lrrc27, Lrrc34, Lrrc49, Lrrc51, Lrrc57, Lrrc8d, Lrrc9, Lrrn2, Lrrn3, Lrrtm3, Lsg1, Lsm5, Lsm6, Ltv1, Luc7l, Luzp1, Ly75, Ly86,
Lypla2, Lysmd2, Lztfl1, Lztr1, Fez1, Lzts1, Macf1, Mad2l2, Maff, Magee2, Magoh, Magohb, Mak16, Mamdc2, Maml1, Maml2, Man2c1, Manba, Manbal, Manea, Mansc1, Map2k6, Map3k14, Map3k6, Map3k7, Map3k8,
Map3k9, Map4k1, Map4k3, Map4k4, Mapk1, Mapkapk2, Mapkapk5, Mapt, Marcks, Mat2b, Matn2, Matn3, Mavs, Max, Pcm1, Mbip, Mcc, Mccc1, Mcl1, Mcph1, Mcrs1, Mctp2, Mcts2, Mdga1, Mdh1,
Mdn1, Me2, Med13l, Med16, Med17, Med18, Med23, Med24, Med25, Med4, Med6, Med8, Meis1, Meis2, Melk, Men1, Meox1, Mep1b, Mettl1, Mettl13, Mettl14, Mettl3, Mex3b, Mfn2, Mga,
Mgat3, Mgmt, Mib2, Mical1, Mier3, Minpp1, Mkrn3, Mlec, Mlf2, Mlh3, Mllt10, Mllt6, Mlx, Atr, Mmachc, Mme, Mmp14, Mmp25, Mmrn2, Mnat1, Mobp, Mos, Mog, Morf4l1, Morn1,
Mphosph8, Mpi, Mpp7, Mpped2, Mpv17l, Mpzl1, Mpzl3, Mreg, Mrpl13, Mrpl14, Mrpl15, Mrpl19, Mrpl20, Mrpl24, Mrpl27, Mrpl33, Mrpl35, Mrpl37, Mrpl38, Mrpl44, Mrpl46, Mrpl48, Mrpl55, Mrps14, Mrps15,
Mrps22, Mrps23, Mrps30, Mrps33, Mrps9, Mrrf, Mrto4, Ms4a10, Msh3, Msh6, Msra, Msrb2, Msx2, Mta1, Mta2, Mta3, Mtap, Mtdh, Mtf1, Mtf2, Mtg1, Mthfd1l, Mthfd2, Mthfr, Mtif3,
Mtmr10, Mtmr9, Mtpap, Mtpn, Mtus1, Mtx2, Myb, Mycn, Myl1, Myl12b, Mylip, Myo18b, Myo1e, Myof, Mzf1, N4bp1, Naa10, Naa25, Naa30, Naa35, Naaa, Nacc2, Nampt, Nanog, Nap1l4,
Napepld, Ncapd3, Ncapg, Ncoa4, Ndc80, Ndfip1, Ndufa12, Ndufa2, Ndufa5, Ndufa9, Ndufaf1, Ndufb11, Ndufb4, Ndufb6, Ndufb7, Ndufc2, Ndufs4, Ndufv1, Nedd9, Nek11, Nek3, Nek4, Nek5, Net1, Neurod1,
Nf2, Nfat5, Nfatc3, Nfatc4, Nfe2l2, Nfe2l3, Nfib, Nfkbia, Nfkbil1, Nfu1, Nfyc, Ngdn, Ngf, Nherf1, Nhlrc3, Nhp2, Nhsl1, Nicn1, Ninj2, Nip7, Nipa1, Nipsnap1, Nipsnap3b, Nkain4, Nkapl,
Nme5, Nmnat3, Nmral1, Nmt1, Nol10, Nol11, Nol12, Nol4, Nol7, Nom1, Nop10, Nop58, Nosip, Nostrin, Notch2, Noxo1, Npepl1, Npepps, Npl, Npr1, Nprl3, Nptx1, Nptxr, Nr2c1, Nr2c2,
Nr2c2ap, Nr4a2, Tec, Nr5a2, Nrp2, Nrxn2, Nsd1, Nsfl1c, Nsl1, Nsun2, Nsun3, Nsun7, Ntf3, Ntng2, Ntrk2, Nuak1, Nuak2, Nubp1, Nubpl, Nucb2, Nudc, Nudt12, Nudt5, Nuf2, Nufip1,
Nup107, Nup153, Nup205, Nup210l, Nup35, Nup43, Nup54, Nup85, Nusap1, Nvl, Nxph1, Nxt1, Nynrin, Nyx, Oat, Oaz2, Ocln, Ogt, Oit3, Olfml2a, Olfml3, Omp, Osbpl1a, Osbpl9, Osgin2,
Osm, Osr2, Ostc, Ostf1, Otub2, Otud4, Otud7b, Otx1, Otx2, Oxgr1, Oxsr1, P4ha1, P4ha3, Padi2, Pafah1b3, Paip2b, Pak1ip1, Pak3, Panx1, Papola, Paqr3, Pard6b, Parp1, Parp14, Parp4,
Pars2, Pawr, Pax2, Pbk, Pbxip1, Pcdh1, Pcdhb1, Pcdhga1, Pcdhga2, Pcgf1, Pck1, Pdcd5, Pdcl3, Pde12, Pde4dip, Pde6a, Pde6d, Pde8a, Pdgfc, Pdgfrl, Pdhb, Pdk3, Pdlim1, Pdlim5, Pds5a,
Pdxdc1, Pdzd4, Pef1, Pemt, Pes1, Pex13, Pex14, Pfdn1, Pgap1, Pgap2, Pgap3, Pgd, Pgm1, Pgm2l1, Pgm3, Pgpep1, Pgrmc2, Phb2, Phc1, Phf2, Phf21b, Phlda1, Phospho1, Phospho2, Phpt1,
Phrf1, Phtf1, Phyhipl, Pias1, Pias3, Pif1, Pigb, Pigm, Pign, Pigv, Pih1d2, Pik3c2b, Pik3c3, Pik3cb, Pik3cd, Pik3r1, Pik3r4, Pim1, Pin4, Pip5k1a, Pipox, Pisd, Pitpnc1, Pkd2l2, Pkdcc,
Pak1, Pknox2, Pkp4, Pla1a, Pla2g10, Pla2g7, Plaa, Plac8, Plagl1, Plcb4, Plcd3, Plcg2, Plcl2, Plekha2, Plekha5, Plekhf2, Plekhg1, Plekhg3, Plekhg5, Plekhm3, Plk4, Plrg1, Pltp, Plxnb2, Plxnb3,
Plxnd1, Pm20d1, Pms1, Pnn, Pno1, Pnpo, Poc5, Podxl, Polb, Pold3, Pole3, Poli, Polm, Poln, Polr2d, Polr2e, Polr2j, Polr3gl, Pom121l2, Pomc, Pomp, Pon1, Pop1, Pop5, Pop7,
Popdc2, Pou3f1, Pou4f2, Pou5f1, Ppid, Ppip5k2, Ppm1a, Ppm1f, Ppm1h, Ppp1r11, Ppp1r14b, Ppp1r15b, Ppp1r7, Ppp1r9a, Ppp2r2d, Ppp2r3c, Ppp2r5a, Ppp2r5c, Ppp6c, Ppt2, Pptc7, Ppwd1, Pqbp1, Prdm1, Prdm14,
Prdm2, Prdm9, Prdx6, Prep, Prickle2, Prickle3, Prkaa1, Prkab1, Prkag1, Prkcd, Prkci, Prkcz, Pkd2, Prkd3, Prkdc, Prkrip1, Prmt1, Prmt8, Prpf18, Prpf38a, Prpf40a, Prpf4b, Prps1, Prr12, Prr14,
Prr5, Prss22, Prss8, Prtg, Psd4, Psma1, Psma2, Psma3, Psma6, Psmb3, Psmb6, Psmb7, Psmc1, Psmc3, Psmc4, Psmc5, Psmd1, Psmd2, Psmd3, Psmd6, Psme1, Psme4, Psmf1, Psmg3, Psmg4,
Psrc1, Pstpip1, Ptch1, Pten, Tep1, Ptgdr, Ptgfrn, Ptk2b, Ptk7, Ptn, Ptp4a2, Ptpmt1, Ptpn12, Ptpn13, Ptpn14, Ptpn18, Ptpn21, Ptprj, Ptprk, Pts, Pura, Pus3, Pmp22, Pycard, Tns1, Pygo1, Pygo2,
Pyroxd1, Qsox1, R3hcc1, Rab11a, Rab12, Rab19, Rab21, Rab2b, Rab3gap1, Rab3gap2, Rab3il1, Rab3ip, Rab4a, Rabgap1, Rabgap1l, Rabl2, Rad17, Rad51ap1, Rad9b, Rai1, Ralgapb, Ran, Ranbp10, Ranbp17, Ranbp6,
Ranbp9, Rangap1, Rangrf, Rap1b, Rapgef1, Rapgef2, Rapgefl1, Rars2, Rasa1, Rasgrp2, Rasl11b, Rassf10, Rassf3, Rassf6, Rb1, Rb1cc1, Rbbp5, Rbbp8, Rbl1, Rbm17, Rbm20, Rbm22, Rbm25, Rbm26, Rbm28,
Rbm3, Rbm39, Rbm4, Rbm43, Rbm45, Rbm8a, Rbms2, Rbmx2, Rbmxl2, Rbp1, Rbpj, Rbpms, Rbx1, Rc3h1, Rc3h2, Rcn1, Rccd1, Rcor1, Rd3, Pan2, Reep3, Reep4, Rela, Rell1, Rerg,
Rest, Rev3l, Rexo1, Rfc2, Rfc3, Rfk, Rfx3, Rfx4, Rfx5, Rfx7, Rgl1, Rgp1, Rgs9, Rhbdd1, Rhebl1, Rhof, Rhot1, Rhou, Ric3, Ric8b, Rimbp3, Rin2, Rint1, Riok1, Riok2,
Riok3, Ripply1, Rit2, Rmnd5a, Rmnd5b, Rnaseh1, Rnaseh2b, Rnd3, Rnf111, Rnf114, Rnf13, Rnf135, Rnf138, Zfp36, Rnf157, Rnf19a, Rnf20, Rnf32, Rnf44, Rnf8, Rnh1, Rnps1, Rock2, Ror2, Rpa3,
Rpe65, Rpf1, Rpl10l, Rpl11, Rpl22, Rpl23, Rpl23a, Rpl24, Rpl27a, Rpl28, Rpl31, Rpl35a, Rpl36, Rpl36a, Rpl37a, Rpl38, Rpl39, Rpl3l, Rpl41, Rpl5, Rpl6, Rpl7, Rpl7l1, Rpl8, Rpl9,
Rplp2, Rpp30, Rprd1b, Rps10, Rps12, Rps13, Rps14, Rps15, Rps15a, Rps16, Rps17, Rps18, Rps20, Rps24, Rps25, Rps26, Rps27a, Rps27l, Rps3a1, Rps4x, Rps5, Rps6ka2, Rps6ka4, Rptor, Rraga,
Rragb, Rreb1, Rrm2, Rrp1, Rsl1d1, Rspry1, Rsu1, Rtel1, Rtf1, Rtkn, Rtkn2, Rtn1, Rtn4, Rtn4ip1, Rtn4rl1, Rttn, Runx1t1, Runx3, Rwdd1, Rwdd2b, Rxfp4, Rybp, Cabp1, S1pr2, Saa2,
Saal1, Sacm1l, Sall1, Sall4, Samd12, Samd7, Sap30bp, Sass6, Saxo6, Sbds, Sbf1, Scamp3, Scamp5, Scaper, Scgb1a1, Schip1, Scn3b, Scnm1, Scpep1, Scrn2, Scyl2, Sdad1, Sdc1, Sdhaf1, Sdhc,
Sdhd, Sdr39u1, Sec11c, Sec13, Sec22a, Sec22b, Sec23b, Sec24c, Sec61g, Sec62, Selenbp1, Sema3e, Sema4b, Sema6c, Senp2, Senp5, Serbp1, Serinc1, Serinc3, Serinc5, Spic, Serpinf1, Sertad2, Sertad4, Sesn3,
Sf3a1, Sf3a3, Sf3b3, Sfmbt2, Sfn, Sfpq, Sfrp1, Sfxn3, Sgce, Sgk1, Sgms2, Spp1, Sgtb, Sh2b1, Sh2d1a, Sh3bp5l, Sh3gl3, Sh3pxd2a, Shc3, Shcbp1, She, Shisa3, Shisa4, Shkbp1, Shq1,
Sigirr, Sim1, Sipa1l2, Sipa1l3, Sirt3, Sirt6, Six5, Six6, Skap2, Skil, Slc10a7, Slc12a6, Slc12a7, Slc13a4, Slc13a5, Slc15a1, Slc16a13, Slc16a3, Rfc1, Slc1a3, Slc22a12, Slc22a23, Slc23a2, Slc25a1, Slc25a17,
Slc25a19, Slc25a20, Slc25a22, Slc25a23, Slc25a30, Slc25a32, Slc25a38, Slc25a4, Slc25a40, Slc25a43, Slc26a6, Slc29a2, Slc29a4, Slc2a7, Slc2a8, Slc30a9, Slc32a1, Slc33a1, Slc35b4, Slc35c1, Slc35f4, Slc35h1, Slc37a1, Slc38a2, Slc38a7,
Slc39a10, Slc39a4, Slc40a1, Slc43a1, Slc44a3, Slc45a1, Slc46a2, Slc46a3, Slc47a1, Slc4a1, Slc4a11, Slc4a3, Slc4a5, Slc4a7, Slc4a8, Slc4a9, Rft1, Slc5a1, Slc6a1, Slc6a5, Slc6a8, Slc7a1, Slc7a7, Slc9a1, Slc9a9,
Slmap, Slu7, Smad3, Smad6, Smad7, Smarcad1, Smarcal1, Smarcc2, Smarcd1, Smarce1, Smc1a, Smc2, Smc4, Smndc1, Smpd2, Smtn, Smu1, Smyd2, Snapc3, Snf8, Snrnp200, Snrnp35, Snrpb2, Snrpd3, Snrpf,
Snta1, Sntb2, Snupn, Snx12, Snx14, Snx18, Snx19, Snx24, Snx33, Socs3, Socs5, Sod1, Sorl1, Sos1, Sox2, Sox21, Sox4, Sp3, Sp7, Sp8, Spaca3, Sparcl1, Spata17, Spata24, Spata7,
Spc25, Spdef, Spdya, Spdyaos, Spen, Spesp1, Spin1, Spink4, Spns3, Spred2, Spry1, Spry2, Spry4, Spsb2, Sptlc2, Spty2d1, Src, Srd5a3, Srgap2, Srgap3, Srl, Srp14, Srp19, Srprb, Ssbp1,
Ssbp2, Ssbp3, Ssh1, Ssr2, Ssr3, Ssr4, Ssu72, St14, St3gal2, St3gal6, St8sia1, St8sia3, St8sia6, Stac, Stag1, Stam, Stard7, Stat1, Stc2, Stim1, Stk11, Stk11ip, Stk24, Stk38, Stk40,
Stoml2, Ston1, Stt3b, Stx16, Stx8, Suclg1, Sugt1, Sulf1, Sulf2, Sult4a1, Sun1, Surf6, Susd2, Susd5, Svil, Svip, Swap70, Syn3, Syngr2, Synj2, Sypl2, Sys1, Syt4, Tacc2, Tacc3,
Tacstd2, Tada1, Taf11, Taf15, Taf1d, Taf3, Taf6, Taf7, Taf8, Tagln2, Tal2, Taldo1, Taok2, Tapbpl, Tapt1, Tardbp, Tars2, Tatdn2, Tax1bp1, Tax1bp3, Tbc1d1, Tbc1d2, Tbc1d7, Tbca, Tbcd,
Tbce, Tbcel, Tbl1x, Tbl3, Tbp, Tbpl1, Tbx3, Tcea1, Tcerg1l, Tcf12, Tcf3, Tcf7l1, Tcfl5, Tcof1, Tcp11l1, Tcp11l2, Tctn1, Tead1, Terf2, Terf2ip, Tesk1, Tet2, Tex14, Tex2, Tex9,
Tfb1m, Tff3, Tfip11, Tfpt, Tgfbrap1, Tgif1, Tgm1, Thap11, Thap7, Thg1l, Thnsl1, Thoc5, Thpo, Thumpd1, Thumpd3, Tia1, Tiam1, Tiam2, Timm17a, Timm22, Timp3, Tipin, Tiprl, Tjap1, Tjp2,
Tlcd1, Tle1, Tle4, Tll1, Tln1, Tlx1, Tm2d1, Tm9sf1, Tm9sf4, Tmbim4, Tmc1, Tmco1, Tmem100, Tmem101, Tmem106c, Tmem109, Tmem11, Tmem126a, Tmem132d, Tmem138, Tmem144, Tmem151b, Tmem154, Tmem167b, Tmem170b,
Tmem18, Tmem185b, Tmem186, Tmem203, Tmem205, Tmem222, Tmem229a, Tmem26, Tmem33, Tmem38b, Tmem40, Tmem41b, Tmem42, Tmem44, Tmem47, Tmem51, Tmem59, Tmem60, Tmem80, Tmem87a, Tmem91, Tmprss5, Tmtc3, Tmub2, Tmx1,
Tnfaip6, Tnfrsf13c, Tnfsf10, Tnfsf11, Tnfsfm13, Tnip3, Tnk2, Tnnt2, Tnpo1, Tnpo2, Tnpo3, Tnrc18, Tnrc6a, Tns3, Tob1, Tob2, Tom1l2, Tomm34, Tomm5, Tomm6, Top2b, Top3a, Top3b, Tor3a, Tpd52,
Tpd52l1, Tpd52l2, Tpm3, Tpp2, Tpra1, Tpt1, Traf1, Traip, Trap1, Trappc5, Trh, Trib1, Trim2, Trim25, Trim27, Trim35, Trim56, Trim7, Trim71, Trim72, Trim8, Trio, Trmt6, Trnau1ap, Trpc6,
Trpm1, Trps1, Trub1, Trub2, Tsc1, Tshr, Tshz2, Tshz3, Tsks, Tsku, Tspan31, Tspan33, Tspan4, Tspan5, Tspan9, Tspyl1, Tspyl2, Tst, Ttc1, Ttc14, Ttc29, Ttc3, Ttc32, Ttc39b, Ttc7b,
Ttf1, Ttf2, Ttll1, Ttll12, Ttll5, Ttll8, Ttn, Tuba1a, Tuba1b, Tuba1c, Tuba4a, Tubb2b, Tubgcp6, Tufm, Tug1, Tulp1, Twist1, Txn2, Txndc17, Txndc5, Tyw2, U2af1l4, Uba1, Ubac1, Ubap2,
Ubc, Ube2d2a, Ube2i, Ube2ql1, Ube2s, Ube4a, Ubiad1, Ubl3, Ubl5, Ubox5, Ubr3, Ubr5, Ubtd1, Ubxn10, Ubxn7, Ubxn8, Uck2, Uckl1, Ucp1, Ufc1, Ufm1, Uggt1, Ulk4, Unc50, Unc5b,
Upf2, Upf3b, Upp1, Uqcrb, Uqcrfs1, Uqcrh, Uqcrq, Urm1, Uros, Use1, Uso1, Usp15, Usp19, Usp28, Usp38, Usp39, Usp44, Usp45, Usp46, Usp48, Usp53, Utf1, Utp23, Utrn, Uvrag,
Uxt, Vamp4, Vamp8, Vangl1, Vangl2, Vat1l, Vcan, Vdac1, Vegfc, Vgll3, Vma22, Vps13b, Vps13d, Vps25, Vps33a, Vps53, Vps54, Vps72, Vti1b, Vwf, Wasl, Wdhd1, Wdr1, Wdr11, Wdr12,
Wdr13, Wdr18, Wdr31, Wdr33, Wdr36, Wdr37, Wdr45, Wdr47, Wdr5, Wdr54, Wdr5b, Wdr62, Wdr75, Wdr76, Wdr77, Wdr81, Wdr89, Wdtc1, Wee1, Whamm, Wipi1, Wnt10a, Wsb2, Wscd1, Wwc1,
Xab2, Xbp1, Xpnpep1, Xpo1, Xpo6, Xrn1, Xrn2, Xylt1, Yes1, Yipf3, Yipf5, Yipf6, Ypel2, Ythdc2, Ywhah, Ywhaq, Yy1, Zbp1, Zbtb1, Zbtb2, Zbtb34, Zbtb41, Zbtb45, Zbtb49, Zbtb6,
Zbtb7c, Zc3h12a, Zc3h12b, Zc3hc1, Zc4h2, Zcchc10, Zcchc24, Zcchc3, Zcchc7, Zcchc9, Zdhhc13, Zdhhc14, Zdhhc16, Zdhhc5, Zdhhc6, Zdhhc7, Zfat, Zfc3h1, Zfhx3, Zfp28, Zfp36l1, Zfp37, Zfp41, Zfp57, Zfp64,
Zfp82, Zic3, Zkscan1, Zkscan3, Zkscan5, Zmat2, Zmat5, Zmpste24, Zmym4, Zmym5, Zmynd12, Zmynd8, Znhit3, Znhit6, Znrf1, Zscan10, Zscan2, Zw10, Zwilch, Zwint, Zyg11b

Set: ASH2L 23239880 ChIP-Seq MESCs Mouse
Study: PMID:23239880
